Gene set: positive regulation of phospholipase C activity
Species: Homo sapiens
Database: Harmonizome dataset GO Biological Process Annotations 2023
Description: Any process that increases the rate of phospholipase C activity. (Gene Ontology, GO_0010863)
Link: http://amigo.geneontology.org/amigo/term/GO_0010863
Set type: biological process
Association: gene-biological process associations from curated gene annotations
Measurement: association by literature curation

Genes (37):
- ARHGAP6 (Rho GTPase activating protein 6)
- P2RY6 (pyrimidinergic receptor P2Y6)
- PTH (parathyroid hormone)
- ITK (IL2 inducible T cell kinase)
- EDNRA (endothelin receptor type A)
- ANG (angiogenin)
- CD86 (CD86 molecule)
- ESR1 (estrogen receptor 1)
- ADRA1D (adrenoceptor alpha 1D)
- HTR2B (5-hydroxytryptamine receptor 2B)
- P2RY12 (purinergic receptor P2Y12)
- PHB1 (prohibitin 1)
- LPAR2 (lysophosphatidic acid receptor 2)
- FGF2 (fibroblast growth factor 2)
- GNA15 (G protein subunit alpha 15)
- KIT (KIT proto-oncogene, receptor tyrosine kinase)
- NMUR1 (neuromedin U receptor 1)
- GPR55 (G protein-coupled receptor 55)
- LPAR1 (lysophosphatidic acid receptor 1)
- SELE (selectin E)
- HRAS (HRas proto-oncogene, GTPase)
- FGFR1 (fibroblast growth factor receptor 1)
- HTR2A (5-hydroxytryptamine receptor 2A)
- C5AR1 (complement C5a receptor 1)
- PDGFRA (platelet derived growth factor receptor alpha)
- AVPR1B (arginine vasopressin receptor 1B)
- GNAQ (G protein subunit alpha q)
- FLT1 (fms related receptor tyrosine kinase 1)
- PLCB2 (phospholipase C beta 2)
- ABL2 (ABL proto-oncogene 2, non-receptor tyrosine kinase)
- S1PR4 (sphingosine-1-phosphate receptor 4)
- AVPR1A (arginine vasopressin receptor 1A)
- PDGFRB (platelet derived growth factor receptor beta)
- EGFR (epidermal growth factor receptor)
- PHB2 (prohibitin 2)
- RASGRP4 (RAS guanyl releasing protein 4)
- TXK (TXK tyrosine kinase)
